Organism: Homo sapiens
Source: miEAA, miRPathDB GO Cellular component mature

microRNAs (10):
hsa-miR-1-3p, hsa-miR-124-3p, hsa-miR-132-3p, hsa-miR-142-3p, hsa-miR-145-5p, hsa-miR-152-3p, hsa-miR-1537-3p, hsa-miR-155-5p, hsa-miR-30a-5p, hsa-miR-92a-3p

microRNA set: Golgi apparatus
